Organism: Pseudomonas aeruginosa PAO1
Source: Gene Ontology annotations
Aspect: molecular function
Evidence codes: IEA electronic annotation

Genes annotated directly (1):
- moaE: enables, IEA

GO term: molybdopterin synthase activity
Catalysis of the conversion of precursor Z to molybdopterin, the final step in molybdopterin biosynthesis.
Identifier: GO:0030366
Parent terms: is a sulfurtransferase activity
